# deutero/tritocerebral embryonic fiber tract founder cluster

Organism: Drosophila melanogaster
Source: FlyBase phenotype annotations (phenotypic class, or the anatomical structure affected)

Embryonic fiber tract founder cluster that overlaps with parts of the deutocerebrum as well as of the tritocerebral neurectoderm. It is located ventral to the protocerebral embryonic fiber tract founder cluster.

Genes whose perturbation gives this phenotype (2):
- Dr (Drop): Dr<Δ68> (embryonic stage 12) PMID:16929521; Dr<lacZ-Δ89> (embryonic stage 12) PMID:16929521
- exd (extradenticle): exd<1> PMID:11180834

Identifier: FBbt:00001617
Synonyms: D/T cluster
Parent terms: is a supraesophageal embryonic fiber tract founder cluster
